8-prenylnaringenin
Homo sapiens, Harmonizome dataset CTD Gene-Chemical Interactions

Link: http://ctdbase.org/detail.go?type=chem&acc=C119737
Set type: chemical
Association: gene-chemical associations by manual literature curation
Measurement: association by literature curation

Genes (10):
- CYP1A2 (cytochrome P450 family 1 subfamily A member 2)
- CYP1A1 (cytochrome P450 family 1 subfamily A member 1)
- ESR1 (estrogen receptor 1)
- CYP3A4 (cytochrome P450 family 3 subfamily A member 4)
- FSHB (follicle stimulating hormone subunit beta)
- ALPL (alkaline phosphatase, biomineralization associated)
- PRL (prolactin)
- LHB (luteinizing hormone subunit beta)
- PGR (progesterone receptor)
- ESR2 (estrogen receptor 2)
